Organism: Canis lupus familiaris
Source: Gene Ontology annotations
Aspect: biological process
Evidence codes: IBA biological aspect of ancestor; IEA electronic annotation

Genes annotated directly (4):
- AFG2B (AFG2 AAA ATPase homolog B): involved in, IBA; IEA
- BCAP31 (B cell receptor associated protein 31): involved in, IBA
- SELENOS (selenoprotein S): involved in, IBA; IEA
- VCP (valosin containing protein): involved in, IBA; IEA

Genes annotated directly: involved in, IEA (10):
- HM13 (histocompatibility minor 13)
- NPLOC4 (NPL4 homolog, ubiquitin recognition factor)
- AUP1 (AUP1 lipid droplet regulating VLDL assembly factor)
- ERLEC1 (endoplasmic reticulum lectin 1)
- UFD1 (ubiquitin recognition factor in ER associated degradation 1)
- FAF2 (Fas associated factor family member 2)
- TMEM129 (transmembrane protein 129, E3 ubiquitin ligase)
- OS9 (OS9 endoplasmic reticulum lectin)
- HERPUD1 (homocysteine inducible ER protein with ubiquitin like domain 1)
- RHBDD1 (rhomboid domain containing 1)

GO term: retrograde protein transport, ER to cytosol
The directed movement of unfolded or misfolded proteins from the endoplasmic reticulum to the cytosol through the translocon.
Identifier: GO:0030970
Synonyms: protein dislocation from ER; protein retrotranslocation, ER to cytosol; retrograde protein transport, endoplasmic reticulum to cytosol
Parent terms: is a protein transport; part of ERAD pathway
